Organism: Homo sapiens
Source: Orphanet rare diseases and associated genes

Associated genes (1):
- NAGA (alpha-N-acetylgalactosaminidase): disease-causing germline mutation(s)

Disease: Alpha-N-acetylgalactosaminidase deficiency type 3
A rare clinically heterogeneous type of NAGA deficiency with developmental, neurologic and psychiatric manifestations presenting at an intermediate age.
Identifier: ORPHA:79281
Parent terms: is a Alpha-N-acetylgalactosaminidase deficiency; is a Syndromic genetic disorder with strabismus; is a Metabolic disease with cataract; is a Syndromic disorder with strabismus
